Term: cerebellar ataxia
Species: Homo sapiens
Database: DISEASES (Jensen lab), knowledge channel; confidence from 1 to 5
Description: A hereditary ataxia that is characterized by ataxia originating in the cerebellum.
Identifier: DOID:0050753
Synonyms: adiadochokinesis; cerebellar ataxias; Cerebellar Dysmetria; Cerebellar Hemiataxia; Cerebellar Incoordination; Cerebellar Incoordinations
Parent terms: is a hereditary ataxia; is a Spinocerebellar Ataxias
Child terms with annotated genes: autosomal recessive cerebellar ataxia (12); ITM2B-related cerebral amyloid angiopathy 2 (13); 3-methylglutaconic aciduria type 5 (1); short-rib thoracic dysplasia 9 with or without polydactyly (1); Gillespie syndrome (1); Gordon Holmes syndrome (2); autosomal dominant cerebellar ataxia (43)

Genes annotated directly: confidence 4, UniProtKB-KW (37):
AFG3L2, ATXN10, ATXN7, ATXN7-2, BEAN1, CACNA1G, CCDC88C, DAB1, DAGLA, EEF2, ELOVL4, ELOVL5, FAT2, FGF14, GRM1, ITPR1, KCNC3, KCND3, MME, PLD3, PNPT1, PPP2R2B, PRKCG, PUM1, SCYL1,
SNX14, STUB1, TBP, TDP2, TGM6, THAP11, TMEM240, TPP1, TRPC3, TTBK2, VPS41, ZFHX3

Genes annotated directly: confidence 5, MedlinePlus (10):
- APTX (aprataxin)
- ATN1 (atrophin 1)
- PNKP (polynucleotide kinase 3'-phosphatase)
- XRCC1 (X-ray repair cross complementing 1)
- FXN (frataxin)
- SACS (sacsin molecular chaperone)
- PIK3R5 (phosphoinositide-3-kinase regulatory subunit 5)
- ATM (ATM serine/threonine kinase)
- SYNE1 (spectrin repeat containing nuclear envelope protein 1)
- SETX (senataxin)

Genes annotated directly: confidence 5, MedlinePlus | confidence 4, UniProtKB-KW (5):
ATXN1, ATXN2, ATXN3, CACNA1A, NOP56

Further genes annotated to more specific terms (20):
AGRN, APCS, APOE, APP, CLU, CST3, DNAJC19, GPC1, HSPG2, IFT140, ITM2B, PNPLA6, RNF216, SDC1, SDC2, SDC3, SERPINA3, SIL1, TTPA, TWNK
